# G88374WZ

Organism: Homo sapiens
Source: Enrichr library GlyGen Glycosylated Proteins 2022
Set type: proteins carrying a glycan
Resource: https://www.glygen.org/

Genes (66):
ACE2, ACP3, ADAMDEC1, AFM, AHSG, APOB, APOD, APOH, ATRN, AZGP1, BTD, C1QA, C4A, C4BPA, CD59, CFH, CFI, CLU, CP, F2, FCN3, HELQ, HP, HPX, HYOU1,
IGF2R, IGFBP3, IL4R, ITIH1, ITIH4, JCHAIN, KLK11, KLK3, KNG1, LAMP1, LGALS3BP, LTF, LUM, MAST1, MMP1, MPO, NBL1, PIGR, PLTP, PLXNB1, PSAP, PTGDS, QSOX1, SCARB2, SEMG2,
SERPINA1, SERPINA7, SERPINC1, SERPIND1, SERPINE1, SERPING1, SPARC, SRGAP1, TENM1, TF, THAP5, TIMP1, VASN, VTN, VWF, WFDC2
